Organism: Homo sapiens
Source: Enrichr library Rare Diseases AutoRIF Gene Lists
Set type: genes associated with a disease
Resource: https://amp.pharm.mssm.edu/geneshot/

Genes (117):
- ABCA1 (ATP binding cassette subfamily A member 1)
- ABO (ABO, alpha 1-3-N-acetylgalactosaminyltransferase and alpha 1-3-galactosyltransferase)
- ACD (ACD shelterin complex subunit and telomerase recruitment factor)
- ACTA2 (actin alpha 2, smooth muscle)
- ADAMTS17 (ADAM metallopeptidase with thrombospondin type 1 motif 17)
- ADORA1 (adenosine A1 receptor)
- ANG (angiogenin)
- APP (amyloid beta precursor protein)
- ARC (activity regulated cytoskeleton associated protein)
- AXL (AXL receptor tyrosine kinase)
- BAD (BCL2 associated agonist of cell death)
- BAX (BCL2 associated X, apoptosis regulator)
- BCR (BCR activator of RhoGEF and GTPase)
- BDNF (brain derived neurotrophic factor)
- BEST1 (bestrophin 1)
- C2 (complement C2)
- C3 (complement C3)
- CA2 (carbonic anhydrase 2)
- CAD (carbamoyl-phosphate synthetase 2, aspartate transcarbamylase, and dihydroorotase)
- CASP1 (caspase 1)
- CASP3 (caspase 3)
- CASP8 (caspase 8)
- CAV1 (caveolin 1)
- CAV2 (caveolin 2)
- CBLIF (cobalamin binding intrinsic factor)
- CBS (cystathionine beta-synthase)
- CCK (cholecystokinin)
- CCL2 (C-C motif chemokine ligand 2)
- CCN2 (cellular communication network factor 2)
- CD68 (CD68 molecule)
- CDKN2B (cyclin dependent kinase inhibitor 2B)
- CHAT (choline O-acetyltransferase)
- CIC (capicua transcriptional repressor)
- COIL (coilin)
- COL11A1 (collagen type XI alpha 1 chain)
- COL1A1 (collagen type I alpha 1 chain)
- CYP1B1 (cytochrome P450 family 1 subfamily B member 1)
- DBP (D-box binding PAR bZIP transcription factor)
- DCT (dopachrome tautomerase)
- DPT (dermatopontin)
- EBP (EBP cholestenol delta-isomerase)
- ECD (ecdysoneless cell cycle regulator)
- ERG (ETS transcription factor ERG)
- FAU (FAU ubiquitin like and ribosomal protein S30 fusion)
- FBN1 (fibrillin 1)
- FOXC1 (forkhead box C1)
- GAL (galanin and GMAP prepropeptide)
- GAN (gigaxonin)
- GCA (grancalcin)
- GFAP (glial fibrillary acidic protein)
- GLIS3 (GLIS family zinc finger 3)
- GNAQ (G protein subunit alpha q)
- GPNMB (glycoprotein nmb)
- GSS (glutathione synthetase)
- HBA1 (hemoglobin subunit alpha 1)
- HLA-B (major histocompatibility complex, class I, B)
- HMOX1 (heme oxygenase 1)
- HP (haptoglobin)
- IL6 (interleukin 6)
- KIT (KIT proto-oncogene, receptor tyrosine kinase)
- KY (kyphoscoliosis peptidase)
- LAT (linker for activation of T cells)
- LOXL1 (lysyl oxidase like 1)
- LTBP2 (latent transforming growth factor beta binding protein 2)
- LUM (lumican)
- MARCO (macrophage receptor with collagenous structure)
- MIP (major intrinsic protein of lens fiber)
- MMP9 (matrix metallopeptidase 9)
- MSC (musculin)
- MTOR (mechanistic target of rapamycin kinase)
- MVD (mevalonate diphosphate decarboxylase)
- MYOC (myocilin)
- NGF (nerve growth factor)
- NPS (neuropeptide S)
- NTM (neurotrimin)
- OPTN (optineurin)
- PALM (paralemmin)
- PAX6 (paired box 6)
- PCNA (proliferating cell nuclear antigen)
- PDF (peptide deformylase, mitochondrial)
- PITX2 (paired like homeodomain 2)
- PLEKHA7 (pleckstrin homology domain containing A7)
- POLE (DNA polymerase epsilon, catalytic subunit)
- POLI (DNA polymerase iota)
- PRKN (parkin RBR E3 ubiquitin protein ligase)
- PSD (pleckstrin and Sec7 domain containing)
- PTEN (phosphatase and tensin homolog)
- RAN (RAN, member RAS oncogene family)
- RBPMS (RNA binding protein, mRNA processing factor)
- REN (renin)
- RHO (rhodopsin)
- RHOA (ras homolog family member A)
- RPE (ribulose-5-phosphate-3-epimerase)
- SIX1 (SIX homeobox 1)
- SIX6 (SIX homeobox 6)
- SMAD2 (SMAD family member 2)
- SMAD3 (SMAD family member 3)
- SOD1 (superoxide dismutase 1)
- SPARC (secreted protein acidic and cysteine rich)
- SRF (serum response factor)
- SRI (sorcin)
- ST18 (ST18 C2H2C-type zinc finger transcription factor)
- TANK (TRAF family member associated NFKB activator)
- TBK1 (TANK binding kinase 1)
- TEK (TEK receptor tyrosine kinase)
- TF (transferrin)
- TG (thyroglobulin)
- TGFB1 (transforming growth factor beta 1)
- TGFB2 (transforming growth factor beta 2)
- THY1 (Thy-1 cell surface antigen)
- TLE5 (TLE family member 5, transcriptional modulator)
- TLR4 (toll like receptor 4)
- TNF (tumor necrosis factor)
- TTR (transthyretin)
- VEGFA (vascular endothelial growth factor A)
- VIP (vasoactive intestinal peptide)
- WDR36 (WD repeat domain 36)

Set: Glaucoma iridogoniodysgenesia
